# EHBP1

Organism: Homo sapiens
Source: miEAA, NPInter precursor

microRNAs (2):
hsa-mir-137, hsa-mir-32
